Organism: Pseudomonas aeruginosa PAO1
Source: Gene Ontology annotations
Aspect: molecular function
Evidence codes: IBA biological aspect of ancestor

Genes annotated directly (3):
- PA1428 (hypothetical protein): enables, IBA
- PA4978 (hypothetical protein): enables, IBA
- pauA (pimeloyl-CoA synthetase): enables, IBA

GO term: protein-lysine-acetyltransferase activity
Catalysis of the reaction: L-lysyl-[protein] + acetyl-CoA = N6-acetyl-L-lysyl-[protein] + CoA + H+.
Identifier: GO:0061733
Synonyms: peptide-lysine-acetyltransferase activity; peptide-lysine-N-acetylase activity; peptide-lysine-N-acetyltransferase activity; protein acetylase activity; protein acetyltransferase activity; protein-lysine-N-acetylase activity
Parent terms: is a protein N-acetyltransferase activity
